Cecal Neoplasms
Rattus norvegicus, Rat Genome Database disease ontology annotations

Tumors or cancer of the CECUM.

Identifier: DOID:9003694
Synonyms: cecal neoplasm; cecum neoplasm; neoplasm of caecum
Parent terms: is a cecal disease; is a Intestinal Neoplasms
Child terms with annotated genes: appendiceal neoplasm (2)
Evidence codes: ISO sequence orthology

Genes annotated directly (6):
- Ccnd1 (cyclin D1): ISO from CTD PMID:14688030
- Krt20 (keratin 20): ISO from CTD PMID:14688030
- Tp53 (tumor protein p53): ISO from CTD PMID:14688030
- Ctnnb1 (catenin beta 1): ISO from CTD PMID:14688030
- Kras (KRAS proto-oncogene, GTPase): ISO from CTD PMID:14688030
- Atm (ATM serine/threonine kinase): ISO from ClinVar PMID:11606401

Further genes annotated to more specific terms (2):
Daxx, Nap1l1
